glutathione gamma-glutamate hydrolase
Drosophila melanogaster, Gene Ontology annotations

Catalysis of the reaction: glutathione + H2O = L-cysteinylglycine + L-glutamate.

Identifier: GO:0036374
Synonyms: glutathione hydrolase activity
Parent terms: is a omega peptidase activity; is a threonine-type peptidase activity
Aspect: molecular function
Evidence codes: IBA biological aspect of ancestor; IDA direct assay; IEA electronic annotation; ISS sequence or structural similarity

Genes annotated directly (4):
- Ggt-1 (gamma-glutamyl transpeptidase): enables, IDA PMID:16670001; IEA; IBA
- CG17636 (uncharacterized protein): enables, IEA; ISS; IBA
- CG4829 (uncharacterized protein): enables, IEA; ISS; IBA
- CG1492 (uncharacterized protein): enables, IEA; ISS; IBA
